Organism: Homo sapiens
Source: Rat Genome Database disease ontology annotations
Evidence codes: IAGP association of genotype and phenotype; ISS sequence or structural similarity

Genes annotated directly (2):
- GCH1 (GTP cyclohydrolase 1): IAGP from ClinVar PMID:23660475
- TOR1A (torsin family 1 member A): ISS from MouseDO

Further genes annotated to more specific terms (63):
THAP1, FLT4, NPC1, NEXMIF, ACTL6A, NAA15, KMT2D, MBD5, CACNA1G, LIG3, SLC2A10, CACNA1B, HLA-DQB1, RYR1, MT-ND4, GABRG2, SMARCE1, TRPM3, ADSS1, KMT2A, ANO3, TRPV4, ACTB, TAF1, ZBTB10,
DRD5, HIVEP2, SLC25A4, ATP1A3, DES, KMT5B, PIEZO2, COL6A3, CIZ1, DOK7, CC2D1A, SETD5, EFEMP1, PAPSS1, STAG1, KCNQ2, KANSL1, ZBTB20, ZNF532, EPG5, GLI3, UGP2, PTCH1, EBF3, MAP2K1,
PQBP1, PIBF1, MECP2, SLC25A46, FBXO7, KMT2C, GABRA3, GRIN2A, TBCK, EZH1, UBE2I, ATP13A2, OTOGL

Disease: focal dystonia
A dystonia that is localized to a specific part of the body.
Identifier: DOID:0050836
Synonyms: focal dystonias; focal dystonia, task-specific; FTSD; Musician's Dystonia; occupational cramp; occupational dystonia
Parent terms: is a dystonia
Child terms with annotated genes: cervical dystonia (47); oculogyric crisis (3); oromandibular dystonia (4); spasmodic dystonia (2); cranio-facial dystonia (1); torsion dystonia 7 (1); dystonia 23 (2); dystonia 24 (1); X-linked dystonia-parkinsonism (1); blepharospasm (4)
